# Acanthoma

Organism: Homo sapiens
Source: Harmonizome dataset DISEASES Text-mining Gene-Disease Association Evidence Scores 2025
Set type: disease
Association: gene-disease associations from automated text-mining of biomedical literature
Measurement: association by text-mining

Genes (142):
- FGFR3 (fibroblast growth factor receptor 3)
- KRT10 (keratin 10)
- TMC8 (transmembrane channel like 8)
- GDA (guanine deaminase)
- KRT1 (keratin 1)
- CDKN2A (cyclin dependent kinase inhibitor 2A)
- KRT5 (keratin 5)
- MC1R (melanocortin 1 receptor)
- TP53 (tumor protein p53)
- MITF (melanocyte inducing transcription factor)
- TYR (tyrosinase)
- CD1B (CD1b molecule)
- BRAF (B-Raf proto-oncogene, serine/threonine kinase)
- KRT7 (keratin 7)
- HRAS (HRas proto-oncogene, GTPase)
- CD1E (CD1e molecule)
- CD1A (CD1a molecule)
- TCHH (trichohyalin)
- PHLDA1 (pleckstrin homology like domain family A member 1)
- KRT14 (keratin 14)
- CD1C (CD1c molecule)
- FOXN1 (forkhead box N1)
- PIK3CA (phosphatidylinositol-4,5-bisphosphate 3-kinase catalytic subunit alpha)
- DPH3 (diphthamide biosynthesis 3)
- KRT20 (keratin 20)
- KRT17 (keratin 17)
- CD1D (CD1d molecule)
- ATP2A2 (ATPase sarcoplasmic/endoplasmic reticulum Ca2+ transporting 2)
- KRT15 (keratin 15)
- IVL (involucrin)
- NRAS (NRAS proto-oncogene, GTPase)
- MLANA (melan-A)
- SOX10 (SRY-box transcription factor 10)
- KIT (KIT proto-oncogene, receptor tyrosine kinase)
- PTGER4 (prostaglandin E receptor 4)
- CCHCR1 (coiled-coil alpha-helical rod protein 1)
- CEACAM5 (CEA cell adhesion molecule 5)
- PTCH1 (patched 1)
- EDN1 (endothelin 1)
- FLG (filaggrin)
- EGFR (epidermal growth factor receptor)
- KRT2 (keratin 2)
- FLG2 (filaggrin 2)
- TMC6 (transmembrane channel like 6)
- CD34 (CD34 molecule)
- PTEN (phosphatase and tensin homolog)
- BCL2 (BCL2 apoptosis regulator)
- SLC45A2 (solute carrier family 45 member 2)
- KITLG (KIT ligand)
- EIF3CL (eukaryotic translation initiation factor 3 subunit C like)
- POMC (proopiomelanocortin)
- MME (membrane metalloendopeptidase)
- TERT (telomerase reverse transcriptase)
- CD4 (CD4 molecule)
- CD68 (CD68 molecule)
- GAN (gigaxonin)
- IFNA16 (interferon alpha 16)
- IFNA7 (interferon alpha 7)
- IFNA10 (interferon alpha 10)
- IFNA21 (interferon alpha 21)
- IFNA14 (interferon alpha 14)
- IFNA8 (interferon alpha 8)
- IFNA6 (interferon alpha 6)
- PIP (prolactin induced protein)
- IFNA5 (interferon alpha 5)
- IFNA13 (interferon alpha 13)
- IFNA4 (interferon alpha 4)
- LUM (lumican)
- PMEL (premelanosome protein)
- IFNA17 (interferon alpha 17)
- KRAS (KRas proto-oncogene, GTPase)
- OXNAD1 (oxidoreductase NAD binding domain containing 1)
- CTNNB1 (catenin beta 1)
- CD8A (CD8 subunit alpha)
- AKT1 (AKT serine/threonine kinase 1)
- ELN (elastin)
- IFNA2 (interferon alpha 2)
- TGFA (transforming growth factor alpha)
- DSG1 (desmoglein 1)
- KRTAP19-2 (keratin associated protein 19-2)
- KCNE1 (potassium voltage-gated channel subfamily E regulatory subunit 1)
- KRT19 (keratin 19)
- IFNA1 (interferon alpha 1)
- NF1 (neurofibromin 1)
- FGFR2 (fibroblast growth factor receptor 2)
- HROB (homologous recombination factor with OB-fold)
- WDR44 (WD repeat domain 44)
- DCT (dopachrome tautomerase)
- EMC7 (ER membrane protein complex subunit 7)
- MSH2 (mutS homolog 2)
- CLEC2A (C-type lectin domain family 2 member A)
- KRTAP20-2 (keratin associated protein 20-2)
- PCNA (proliferating cell nuclear antigen)
- RGR (retinal G protein coupled receptor)
- TP63 (tumor protein p63)
- TOP3A (DNA topoisomerase III alpha)
- NUTM1 (NUT midline carcinoma family member 1)
- FGF7 (fibroblast growth factor 7)
- IMP3 (IMP U3 small nucleolar ribonucleoprotein 3)
- MAGED1 (MAGE family member D1)
- SBK1 (SH3 domain binding kinase 1)
- MRGPRX1 (MAS related GPR family member X1)
- RHOH (ras homolog family member H)
- KRT9 (keratin 9)
- MED10 (mediator complex subunit 10)
- NAA35 (N-alpha-acetyltransferase 35, NatC auxiliary subunit)
- TOP1 (DNA topoisomerase I)
- PIK3CG (phosphatidylinositol-4,5-bisphosphate 3-kinase catalytic subunit gamma)
- RFNG (RFNG O-fucosylpeptide 3-beta-N-acetylglucosaminyltransferase)
- TNFRSF8 (TNF receptor superfamily member 8)
- GNAQ (G protein subunit alpha q)
- GNA11 (G protein subunit alpha 11)
- TYRP1 (tyrosinase related protein 1)
- TOM1L1 (target of myb1 like 1 membrane trafficking protein)
- CCDC39 (coiled-coil domain 39 molecular ruler complex subunit)
- RBP1 (retinol binding protein 1)
- CORO1A (coronin 1A)
- MTOR (mechanistic target of rapamycin kinase)
- CD207 (CD207 molecule)
- LRP3 (LDL receptor related protein 3)
- FGF2 (fibroblast growth factor 2)
- EDNRB (endothelin receptor type B)
- TGFB1 (transforming growth factor beta 1)
- PXDNL (peroxidasin like)
- PXDN (peroxidasin)
- HELB (DNA helicase B)
- PMVK (phosphomevalonate kinase)
- TSSK6 (testis specific serine kinase 6)
- PRAME (PRAME nuclear receptor transcriptional regulator)
- PIK3CB (phosphatidylinositol-4,5-bisphosphate 3-kinase catalytic subunit beta)
- MLH1 (mutL homolog 1)
- SPATA45 (spermatogenesis associated 45)
- IL6 (interleukin 6)
- CRABP1 (cellular retinoic acid binding protein 1)
- SKIL (SKI like proto-oncogene)
- ENO2 (enolase 2)
- AGTPBP1 (ATP/GTP binding carboxypeptidase 1)
- IL1A (interleukin 1 alpha)
- AKT3 (AKT serine/threonine kinase 3)
- SPDYE4 (speedy/RINGO cell cycle regulator family member E4)
- PIK3CD (phosphatidylinositol-4,5-bisphosphate 3-kinase catalytic subunit delta)
- CTSV (cathepsin V)
